Organism: Mus musculus
Source: miEAA, Cellular miRNAome Highly expressed mature

microRNAs (8):
mmu-let-7c-5p mmu-miR-100-5p mmu-miR-10a-5p mmu-miR-125b-5p mmu-miR-21a-5p mmu-miR-22-3p mmu-miR-27a-3p mmu-miR-99b-5p

microRNA set: Highly expressed in Smooth muscle cell internal thoracic
